Organism: Homo sapiens
Source: GTRD 20.06 (part 2 of 3)
Method: at least one ChIP-seq meta-cluster of the factor in the promoter, -1000 to +100 bp from the transcription start site

Bound genes, continued:
ENSG00000256417, ENSG00000256514, ENSG00000256566, ENSG00000256632, ENSG00000256646, ENSG00000256725, ENSG00000256825, ENSG00000256843, ENSG00000256904, ENSG00000256950, ENSG00000256966, ENSG00000257052, ENSG00000257155, ENSG00000257303, ENSG00000257379, ENSG00000257488, ENSG00000257512, ENSG00000257599, ENSG00000257649, ENSG00000257839, ENSG00000257878, ENSG00000257921, ENSG00000258017, ENSG00000258082, ENSG00000258101,
ENSG00000258104, ENSG00000258244, ENSG00000258311, ENSG00000258325, ENSG00000258469, ENSG00000258568, ENSG00000258623, ENSG00000258633, ENSG00000258658, ENSG00000258665, ENSG00000258674, ENSG00000258677, ENSG00000258691, ENSG00000258754, ENSG00000258776, ENSG00000258790, ENSG00000258793, ENSG00000258881, ENSG00000258957, ENSG00000258982, ENSG00000258999, ENSG00000259003, ENSG00000259053, ENSG00000259054, ENSG00000259059,
ENSG00000259130, ENSG00000259164, ENSG00000259205, ENSG00000259251, ENSG00000259265, ENSG00000259349, ENSG00000259380, ENSG00000259404, ENSG00000259424, ENSG00000259441, ENSG00000259459, ENSG00000259467, ENSG00000259522, ENSG00000259562, ENSG00000259577, ENSG00000259641, ENSG00000259692, ENSG00000259788, ENSG00000259867, ENSG00000259943, ENSG00000260101, ENSG00000260170, ENSG00000260173, ENSG00000260213, ENSG00000260233,
ENSG00000260342, ENSG00000260430, ENSG00000260443, ENSG00000260475, ENSG00000260479, ENSG00000260493, ENSG00000260498, ENSG00000260526, ENSG00000260565, ENSG00000260650, ENSG00000260657, ENSG00000260669, ENSG00000260706, ENSG00000260729, ENSG00000260735, ENSG00000260778, ENSG00000260806, ENSG00000260828, ENSG00000260874, ENSG00000260899, ENSG00000260905, ENSG00000260927, ENSG00000261002, ENSG00000261202, ENSG00000261423,
ENSG00000261459, ENSG00000261485, ENSG00000261575, ENSG00000261595, ENSG00000261606, ENSG00000261717, ENSG00000261759, ENSG00000261832, ENSG00000261886, ENSG00000262001, ENSG00000262099, ENSG00000262587, ENSG00000262633, ENSG00000262660, ENSG00000262879, ENSG00000263020, ENSG00000263212, ENSG00000263237, ENSG00000263627, ENSG00000263748, ENSG00000263809, ENSG00000263884, ENSG00000264057, ENSG00000264538, ENSG00000266527,
ENSG00000266969, ENSG00000267001, ENSG00000267002, ENSG00000267140, ENSG00000267174, ENSG00000267188, ENSG00000267261, ENSG00000267280, ENSG00000267334, ENSG00000267340, ENSG00000267375, ENSG00000267416, ENSG00000267422, ENSG00000267452, ENSG00000267475, ENSG00000267552, ENSG00000267598, ENSG00000267676, ENSG00000267986, ENSG00000268061, ENSG00000268133, ENSG00000268173, ENSG00000268400, ENSG00000268744, ENSG00000268750,
ENSG00000268790, ENSG00000268870, ENSG00000268889, ENSG00000269014, ENSG00000269026, ENSG00000269038, ENSG00000269107, ENSG00000269145, ENSG00000269460, ENSG00000269476, ENSG00000269514, ENSG00000269516, ENSG00000269590, ENSG00000269859, ENSG00000269921, ENSG00000270069, ENSG00000270136, ENSG00000270259, ENSG00000270604, ENSG00000270699, ENSG00000270775, ENSG00000271002, ENSG00000271040, ENSG00000271361, ENSG00000271380,
ENSG00000271443, ENSG00000271538, ENSG00000271741, ENSG00000271784, ENSG00000271849, ENSG00000271853, ENSG00000271855, ENSG00000271874, ENSG00000271888, ENSG00000271980, ENSG00000272081, ENSG00000272145, ENSG00000272146, ENSG00000272162, ENSG00000272195, ENSG00000272259, ENSG00000272273, ENSG00000272277, ENSG00000272410, ENSG00000272459, ENSG00000272508, ENSG00000272523, ENSG00000272524, ENSG00000272556, ENSG00000272617,
ENSG00000272645, ENSG00000272721, ENSG00000272752, ENSG00000272853, ENSG00000272869, ENSG00000272888, ENSG00000272894, ENSG00000272896, ENSG00000272931, ENSG00000272967, ENSG00000273004, ENSG00000273015, ENSG00000273025, ENSG00000273046, ENSG00000273049, ENSG00000273062, ENSG00000273154, ENSG00000273217, ENSG00000273259, ENSG00000273269, ENSG00000273297, ENSG00000273345, ENSG00000273432, ENSG00000273537, ENSG00000273654,
ENSG00000273674, ENSG00000273812, ENSG00000274259, ENSG00000274378, ENSG00000274430, ENSG00000274732, ENSG00000274760, ENSG00000275011, ENSG00000275110, ENSG00000275198, ENSG00000275294, ENSG00000275359, ENSG00000275559, ENSG00000275634, ENSG00000275646, ENSG00000275860, ENSG00000276089, ENSG00000276362, ENSG00000276418, ENSG00000276576, ENSG00000276678, ENSG00000276784, ENSG00000276991, ENSG00000277108, ENSG00000277142,
ENSG00000277174, ENSG00000277188, ENSG00000277444, ENSG00000277460, ENSG00000277524, ENSG00000277602, ENSG00000277718, ENSG00000277782, ENSG00000277830, ENSG00000277922, ENSG00000277981, ENSG00000278013, ENSG00000278050, ENSG00000278144, ENSG00000278388, ENSG00000278791, ENSG00000278863, ENSG00000278901, ENSG00000278922, ENSG00000278952, ENSG00000279005, ENSG00000279029, ENSG00000279040, ENSG00000279068, ENSG00000279114,
ENSG00000279122, ENSG00000279140, ENSG00000279248, ENSG00000279257, ENSG00000279259, ENSG00000279362, ENSG00000279378, ENSG00000279407, ENSG00000279472, ENSG00000279584, ENSG00000279613, ENSG00000279840, ENSG00000279865, ENSG00000279879, ENSG00000279886, ENSG00000279901, ENSG00000280032, ENSG00000280046, ENSG00000280129, ENSG00000280138, ENSG00000280139, ENSG00000280151, ENSG00000280152, ENSG00000280155, ENSG00000280161,
ENSG00000280186, ENSG00000280217, ENSG00000280232, ENSG00000280247, ENSG00000280252, ENSG00000280265, ENSG00000280303, ENSG00000280311, ENSG00000280329, ENSG00000280362, ENSG00000280365, ENSG00000280426, ENSG00000280440, ENSG00000280530, ENSG00000280671, ENSG00000280734, ENSG00000280890, ENSG00000280904, ENSG00000280987, ENSG00000281010, ENSG00000281126, ENSG00000281311, ENSG00000281656, ENSG00000281676, ENSG00000281808,
ENSG00000282501, ENSG00000282682, ENSG00000282827, ENSG00000282836, ENSG00000283000, ENSG00000283142, ENSG00000283143, ENSG00000283156, ENSG00000283201, ENSG00000283253, ENSG00000283299, ENSG00000283485, ENSG00000283515, ENSG00000283549, ENSG00000283590, ENSG00000283623, ENTPD1-AS1, ENTPD3-AS1, ENTR1, ENY2, EOLA1, EOLA1-DT, EOLA2, EOLA2-DT, EPB41L1,
EPB41L4A, EPB41L4B, EPB41L5, EPC2, EPCAM, EPCIP-AS1, EPGN, EPHA1, EPHA3, EPHA7, EPHB3, EPHB4, EPHB6, EPM2AIP1, EPN2, EPN3, EPOR, EPS15, EPS8, ERAP2, ERBB2, ERBB3, ERC1, ERC2, ERCC1,
ERCC5, ERCC6L2, ERCC6L2-AS1, ERCC8, ERGIC1, ERGIC2, ERGIC3, ERI1, ERICH1, ERICH6, ERICH6-AS1, ERLIN2, ERLN, ERMARD, ERMP1, ERO1A, ERO1B, ERP27, ERVK3-1, ERVW-1, ESCO1, ESD, ESF1, ESPL1, ESR1,
ESR2, ESRP1, ESRP2, ESRRA, ESS2, ESYT1, ESYT2, ESYT3, ETF1, ETFA, ETFBKMT, ETFDH, ETNK1, ETNK1-DT, ETS2, ETV1, ETV5, EVA1A-AS, EVI5, EVI5L, EVL, EVPL, EWSR1, EXD1, EXD2,
EXD3, EXOC1, EXOC2, EXOSC10, EXOSC2, EXOSC3, EXOSC5, EXOSC6, EXOSC8, EXOSC9, EXPH5, EXTL2, EYA3, EYS, F2RL1, F5, FAAH, FAAH2, FABP5, FADD, FADS2, FAF1, FAF2, FALEC, FAM107B,
FAM110A, FAM111B, FAM114A2, FAM117A, FAM117B, FAM120AOS, FAM120B, FAM133B, FAM133GP, FAM135A, FAM13A, FAM13B, FAM149B1, FAM156A, FAM161A, FAM162A, FAM168B, FAM174B, FAM177B, FAM185A, FAM187A, FAM193B, FAM199X, FAM204A, FAM209A,
FAM218A, FAM219A, FAM221A, FAM225A, FAM227B, FAM228B, FAM229B, FAM234B, FAM241B, FAM3B, FAM3C, FAM43A, FAM47E, FAM50B, FAM76A, FAM76B, FAM81B, FAM91A1, FAN1, FANCD2, FANCE, FANCG, FANCI, FANCM, FANK1,
FAR1, FAR2-AS1, FARP2, FASTK, FASTKD1, FASTKD3, FASTKD4, FASTKD5, FAU, FAXDC2, FBF1, FBRS, FBXL12, FBXL18, FBXL5, FBXL8, FBXL9P, FBXO11, FBXO16, FBXO22, FBXO27, FBXO28, FBXO31, FBXO34, FBXO34-AS1,
FBXO36, FBXO38, FBXO4, FBXO42, FBXO45, FBXO46, FBXO48, FBXO5, FBXO7, FBXO8, FBXO9, FBXW2, FBXW7, FBXW9, FCF1, FCHO2, FCHSD1, FCHSD2, FCRL3-AS1, FDPS, FDX1, FDXACB1, FDXR, FEM1A, FEM1B,
FEN1, FENDRR, FER, FERMT2, FERRY3, FEZ2, FEZF1, FEZF1-AS1, FFAR2, FGB, FGD6, FGF12, FGF14, FGF9, FGFR1, FGFRL1, FGL1, FHIP1A, FHIP1A-DT, FHIT, FHL1P1, FIBP, FIG4, FIGNL1, FILIP1L,
FIRRM, FIS1, FITM2, FKBP14, FKBP15, FKBP2, FKBP3, FKBP4, FKBP5, FKBP7, FKBP9, FLAD1, FLJ30679, FLJ33534, FLJ38576, FLNA, FLOT1, FLRT3, FLYWCH1, FMC1, FMC1-LUC7L2, FMN1, FMNL3, FMO1, FMO4,
FMO5, FMO9P, FNBP4, FNDC3A, FNDC3B, FNIP1, FNIP2, FO704657.1, FOCAD, FOS, FOSL2, FOSL2-AS1, FOXA1, FOXA3, FOXF1, FOXJ3, FOXK1, FOXK2, FOXN3, FOXO4, FOXP1, FOXRED2, FRA10AC1, FREM2, FRG1,
FRG1-DT, FRG1BP, FRG1HP, FRK, FRMD3, FRMD4B, FRMD6, FRMPD2, FRRS1, FRS2, FRS3, FRY, FRYL, FSAF1, FSBP, FSIP1, FTCD, FTCDNL1, FTO, FTSJ1, FTX, FUBP1, FUBP3, FUNDC1, FURIN,
FUZ, FXN, FXYD3, FXYD6-AS1, FYN, FZD1, FZD2, FZD5, FZR1, G2E3, G3BP1, G3BP2, G6PD, GABARAPL1, GABPA, GABPB1, GABPB2, GABRE, GAD1, GADD45A, GALC, GALE, GALK2, GALNT10, GALNT12,
GALNT6, GAN, GANAB, GAPDH, GAPDHP22, GARNL3, GARS1, GAS1RR, GAS2L1, GAS7, GASK1B-AS1, GATA6, GATA6-AS1, GATAD1, GATAD2A, GATAD2B, GATB, GATC, GBA1, GBE1, GBF1, GBP2, GCAWKR, GCC1, GCC2,
GCC2-AS1, GCLC, GCN1, GCNT2P1, GCOM1, GCSH, GDAP1, GDAP2, GDE1, GDF11, GDF15, GDF9, GDI2, GDPD5, GDPGP1, GEMIN2, GEMIN4, GEMIN6, GEMIN7, GEMIN8, GEN1, GET4, GFER, GFI1B, GFM1,
GFM2, GFOD1, GFOD2, GFUS, GGCT, GGCX, GGH, GGT6, GGT7, GHET1, GHITM, GHRLOS, GID4, GIGYF2, GIHCG, GIMAP2, GIN1, GINM1, GIPC2, GIRGL, GIT2, GK5, GLB1, GLCE, GLG1,
GLI1, GLI2, GLI3, GLI4, GLIDR, GLIPR1L1, GLIPR1L2, GLO1, GLOD4, GLRX2, GLRX3, GLRX5, GLS, GLTC1, GLTP, GLUD1P3, GLYR1, GMCL1, GMFB, GMIP, GNA12, GNA14-AS1, GNAI2, GNAO1, GNAS,
GNB2, GNB5, GNG4, GNL3, GNPAT, GNRHR2, GNS, GOLGA2, GOLGA3, GOLGA4-AS1, GOLGA6A, GOLGA7, GOLGA8A, GOLGA8B, GOLGB1, GOLIM4, GOLM1, GOLPH3, GOLPH3L, GOLT1A, GON4L, GON7, GORAB, GORAB-AS1, GORASP2,
GOSR1, GOSR2, GOT1, GOT1-DT, GOT2, GOT2P3, GPALPP1, GPAM, GPANK1, GPAT3, GPATCH11, GPATCH2L, GPATCH4, GPATCH8, GPBP1L1, GPC1, GPC2, GPD1L, GPHRA, GPHRB, GPKOW, GPM6A, GPN1, GPN2, GPNMB,
GPR137, GPR158, GPR160, GPR180, GPR37, GPR39, GPR85, GPR87, GPRC5A, GPRC5C, GPRC5D-AS1, GRAMD1C, GRAMD2B, GRB14, GRB2, GREB1, GRHL1, GRHL2, GRHL2-DT, GRHL3, GRIK4, GRIPAP1, GRK6, GRM2, GRN,
GRPEL2, GRWD1, GSAP, GSC, GSE1, GSK3A, GSPT1, GSTA4, GSTCD, GSTM4, GTF2A2, GTF2F2, GTF2H1, GTF2H3, GTF2H4, GTF2IP12, GTF2IRD1P1, GTF3C1, GTF3C3, GTF3C4, GTF3C5, GTF3C6, GTPBP1, GTPBP2, GTPBP3,
GTPBP8, GTSE1, GTSE1-DT, GUCD1, GUCY1B2, GUF1, GUK1, GULP1, GUSBP1, GUSBP11, GVQW3, GXYLT1, GYG1, GZF1, H1-0, H2AC13, H2AC16, H2AC21, H2AC4, H2AX, H2AZ1, H2BC12, H2BC13, H2BC16P, H2BC20P,
H3-3A, H3-3B, H3C1, H3C11, H3C13, H3C9P, H3P32, H3P42, H4C2, H4C3, H4C4, H4C5, HABP2, HABP4, HACD2, HACL1, HADHA, HADHB, HAL, HAPSTR1, HARS1, HARS2, HAS2, HAS2-AS1, HASPIN,
HAT1, HAUS1, HAUS4, HAUS5, HAUS5-DT, HAUS6, HAX1, HBP1, HBS1L, HCG15, HCG18, HCG25, HCG27, HCN1, HCP5, HDAC2, HDAC4, HDAC4-AS1, HDAC5, HDDC3, HDGFL3, HDHD3, HEATR1, HEATR5A, HEATR5A-DT,
HEATR5B, HEATR6, HEBP1, HECW2, HECW2-AS1, HEG1, HELB, HELLS, HELQ, HELT, HELZ, HELZ2, HEMK1, HENMT1, HEPACAM2, HERC1, HERC3, HERC5, HERPUD2, HERPUD2-AS1, HES1, HEXA, HEXA-AS1, HEXD, HEXIM1,
HEXIM2, HEY2, HGS, HGSNAT, HIBADH, HIBCH, HIC1, HIF1A, HIF1A-AS3, HIGD1AP13, HIKESHI, HINT2, HINT3, HIPK1, HIPK1-AS1, HIRA, HIRIP3, HISLA, HIST1H3B, HIST1H3C, HIVEP1, HIVEP2, HJURP, HJV, HK1,
HLA-DMA, HLA-F, HLCS, HLTF, HLTF-AS1, HM13-AS1, HMBOX1, HMCN1, HMG20A, HMG20B, HMGA1, HMGB1, HMGB1P50, HMGB3, HMGB3P22, HMGCR, HMGCS1, HMGCS2, HMGN1, HMGN4, HMGXB4, HMOX1, HMOX2, HNMT, HNRNPA2B1,
HNRNPAB, HNRNPD, HNRNPF, HNRNPH1, HNRNPH3, HNRNPL, HNRNPLL, HNRNPM, HNRNPU, HNRNPUL1, HOMER1, HOMER2, HOOK2, HOPX, HOXA4, HOXA5, HOXC10, HOXC13, HOXC13-AS, HOXC4, HOXC6, HOXD11, HPF1, HPS4, HPS5,
HPS6, HPSE, HR, HRH1, HROB, HS6ST2, HSCB, HSD17B1-AS1, HSD17B11, HSD17B12, HSD17B4, HSDL1, HSDL2, HSF2BP, HSP90AA1, HSP90AB1, HSP90B1, HSPA13, HSPA1A, HSPA1B, HSPA1L, HSPA9, HSPB1, HSPB6, HSPBAP1,
HSPBP1, HSPG2, HSPH1, HTD2, HTR1A, HTR5A, HTR7P1, HTRA2, HUS1, HYCC1, HYCC2, HYI, HYOU1, IARS1, IBA57, IBA57-DT, ICAM4-AS1, ICAM5, ICE1, ID1, ID2, ID2-AS1, ID3, IDE, IDH1,
IDH1-AS1, IDH3A, IDH3B, IER2, IER3, IER5L, IFI27L1, IFI6, IFITM1, IFITM3, IFNAR1, IFRD1, IFRD2, IFT38, IFT43, IFT46, IFT52, IFT54, IFT56, IFT57, IFT80, IFTAP, IGF1, IGF1R, IGF2BP3,
IGFBP5, IGFL4, IGFLR1, IGHMBP2, IGLV9-49, IGSF3, IGSF9, IKBIP, IKBKE, IKBKG, IKZF2, IKZF4, IL12A, IL17D, IL17RA, IL17RB, IL17RC, IL17RE, IL1RN, IL20, IL23A, IL4R, IL5RA, IL6ST, IL6ST-DT,
ILF2, ILF3, ILF3-DT, IMMP2L, IMP4, IMPA2, IMPACT, IMPDH1, IMPDH2, INAFM1, ING1, ING4, ING5, INHA, INKA2, INO80, INO80B, INO80B-WBP1, INO80C, INO80E, INPP4B, INPP5B, INPPL1, INSIG2, INSL4,
INSR, INSYN2B, INTS1, INTS10, INTS12, INTS14, INTS15, INTS3, INTS4, INTS5, INTS9, IPCEF1, IPO11, IPO4, IPPK, IQANK1, IQCB1, IQCH-AS1, IQCK, IQCK-AS1, IQGAP2, IRAG1-AS1, IRAK4, IREB2, IRF1,
IRF2BP2, IRF2BPL, IRF9, IRGQ, IRS2, IRX2, IRX4, ISG15, ISG20, ISG20L2, ISLR2, ISM1, ISOC2, IST1, ITFG2, ITFG2-AS1, ITGA3, ITGA7, ITGA8, ITGAE, ITGB1, ITGB1-DT, ITGB2, ITGB3BP, ITGB5,
ITGB8, ITPKC, ITPR1, ITPR1-DT, ITPRID1, ITSN1, IVD, IVNS1ABP, IWS1, IZUMO4, JADE1, JAG1, JAGN1, JAKMIP1, JARID2, JAZF1, JMJD1C, JMJD4, JMJD7, JMJD7-PLA2G4B, JOSD1, JPH1, JPT1, JPX, JRK,
JTB, JTB-DT, JUP, KANK1, KANSL1, KANSL2, KANSL3, KANTR, KARS1, KAT14, KAT6A, KAT6B, KAT7, KAT8, KATNA1, KATNB1, KATNIP, KAZN, KBTBD2, KBTBD4, KBTBD6, KBTBD6-DT, KBTBD7, KCNAB1, KCNAB2,
KCNC3, KCNG1, KCNG3, KCNH6, KCNIP2, KCNIP2-AS1, KCNJ10, KCNJ11, KCNJ13, KCNJ3, KCNK1, KCNK10, KCNN2, KCNQ2, KCTD10, KCTD11, KCTD13, KCTD15, KCTD16, KCTD18, KCTD3, KCTD5, KCTD6, KDELR1, KDM1A,
KDM1B, KDM3A, KDM3B, KDM4B, KDM4D, KDM5A, KDM5B, KDM5C, KDM6A, KDM6B, KDM7A, KDM7A-DT, KDM8, KDSR, KEAP1, KHDC1, KHDC4, KHDRBS1, KHK, KHNYN, KHSRP, KIAA0232, KIAA0319, KIAA0319L, KIAA0513,
KIAA0586, KIAA0825, KIAA1191, KIAA1217, KIDINS220, KIF16B, KIF18A, KIF18B, KIF20A, KIF20B, KIF21A, KIF21B, KIF22, KIF23, KIF23-AS1, KIF3B, KIF6, KIF9, KIFAP3, KIFBP, KIFC1, KIFC3, KLC2, KLC3, KLC4,
KLF2-DT, KLF3, KLHDC10, KLHDC2, KLHDC4, KLHDC7A, KLHDC8A, KLHDC8B, KLHL17, KLHL18, KLHL20, KLHL27, KLHL28, KLHL7, KLK10, KLK11, KLK12, KLLN, KLRC2, KLRC3, KLRC4, KLRK1, KMO, KMT2A, KMT5A,
KMT5B, KMT5C, KNG1, KNL1, KNOP1, KNSTRN, KPNA1, KPNA2, KPNA6, KPNA7, KPTN, KRABD3, KRAS, KRCC1, KRI1, KRR1, KRT15, KRT18, KRT18P46, KRT23, KRT4, KRT7, KRT7-AS, KRT75, KRT8,
KRT80, KRT87P, KRTAP3-1, KRTAP5-14P, KSR2, KTI12, KTN1, KTN1-AS1, KXD1, KYAT1, L2HGDH, LACTB, LACTB2, LAD1, LAMA3, LAMA4, LAMB1, LAMB4, LAMC1, LAMP1, LAMP2, LAMTOR1, LAMTOR2, LAMTOR3, LAMTOR4,
LAMTOR5, LAMTOR5-AS1, LANCL1, LANCL2, LAP3, LAPTM4A, LAPTM4B, LARGE1, LARP1, LARP4, LARP7, LARS1, LAS1L, LATS1, LATS2, LBH, LBR, LCDR, LCEP1, LCLAT1, LCMT1, LCMT1-AS1, LCN2, LCP2, LCT-AS1,
LDAH, LDB1, LDHA, LDHB, LDLR, LDLRAD4, LEF1-AS1, LENG1, LEO1, LETM2, LETMD1, LFNG, LGALS3BP, LGALS8, LGALSL, LGMN, LHFPL5, LHPP, LIAS, LIG1, LIMA1, LIMCH1, LIMK2, LIN37, LIN54,
LINC-PINT, LINC00112, LINC00184, LINC00254, LINC00330, LINC00365, LINC00473, LINC00479, LINC00513, LINC00609, LINC00620, LINC00652, LINC00682, LINC00687, LINC00707, LINC00862, LINC00881, LINC00885, LINC00901, LINC00933, LINC00940, LINC01013, LINC01028, LINC01089, LINC01093,
LINC01124, LINC01229, LINC01275, LINC01278, LINC01322, LINC01342, LINC01348, LINC01354, LINC01363, LINC01392, LINC01396, LINC01409, LINC01411, LINC01426, LINC01431, LINC01433, LINC01547, LINC01549, LINC01555, LINC01567, LINC01569, LINC01585, LINC01607, LINC01619, LINC01623,
LINC01671, LINC01758, LINC01762, LINC01767, LINC01775, LINC01778, LINC01844, LINC01852, LINC01864, LINC01895, LINC01909, LINC01915, LINC01944, LINC01962, LINC01970, LINC01972, LINC01978, LINC02015, LINC02028, LINC02098, LINC02130, LINC02159, LINC02205, LINC02247, LINC02274,
LINC02288, LINC02293, LINC02303, LINC02321, LINC02343, LINC02389, LINC02410, LINC02518, LINC02532, LINC02569, LINC02579, LINC02593, LINC02611, LINC02614, LINC02615, LINC02652, LINC02669, LINC02733, LINC02739, LINC02747, LINC02777, LINC02815, LINC02843, LINC02846, LINC02848,
LINC02863, LINC02868, LINC02889, LINC02912, LINC02941, LINC02950, LINC02981, LINC02983, LINC02984, LINC02985, LINC02997, LINC03009, LINC03011, LINC03013, LINC03033, LINC03064, LINC03100, LINC03122, LINS1, LIPA, LIPH, LITAF, LITATS1, LIX1, LIX1L,
LIX1L-AS1, LLGL2, LLPH, LLPH-DT, LLPHP1, LMAN1L, LMAN2, LMAN2L, LMBR1, LMBR1L, LMBRD1, LMCD1, LMF1, LMLN, LMNA, LMTK2, LMX1B, LMX1B-DT, LNC-LBCS, LNCTAM34A, LNP1, LNPEP, LNPK, LNX1, LNX1-AS2,
LNX2, LOC100128770, LOC100129554, LOC100130612, LOC100130801, LOC100131496, LOC100288637, LOC100419928, LOC100422020, LOC100505942, LOC100506235, LOC100507053, LOC100507250, LOC100533631, LOC100533667, LOC100652758, LOC100996660, LOC101927018, LOC101927143, LOC101927344, LOC101927572, LOC101927588, LOC101927822, LOC101927993, LOC101928008,
LOC101928053, LOC101928796, LOC101928893, LOC101929106, LOC101929408, LOC101929566, LOC101930276, LOC102546299, LOC102723324, LOC102723834, LOC102724877, LOC105274304, LOC105369167, LOC105370024, LOC105370185, LOC105370777, LOC105370969, LOC105371083, LOC105371956, LOC105372165, LOC105372295, LOC105372424, LOC105372480, LOC105372710, LOC105372988,
LOC105373496, LOC105373757, LOC105373888, LOC105375070, LOC105375623, LOC105375635, LOC105377329, LOC105378933, LOC105379109, LOC107984643, LOC107986448, LOC107986951, LOC124900229, LOC124900275, LOC124900307, LOC124900339, LOC124900414, LOC124901355, LOC124901405, LOC124901582, LOC124901990, LOC124902280, LOC124902453, LOC124902629, LOC124903031,
LOC124903074, LOC124903629, LOC124903670, LOC124903956, LOC124904048, LOC124904154, LOC124904411, LOC124904546, LOC124904769, LOC124904890, LOC124907878, LOC124909425, LOC127814295, LOC158434, LOC283038, LOC284788, LOC388282, LOC389602, LOC390332, LOC646012, LOC93463, LONP2, LONRF1, LPAR2, LPIN1,
LPIN2, LPIN3, LPP, LPP-AS2, LRBA, LRBA-AS1, LRCH3, LRIG2, LRIG3, LRP10, LRP12, LRP2BP, LRP6, LRPPRC, LRR1, LRRC1, LRRC14, LRRC23, LRRC27, LRRC31, LRRC37A3, LRRC37A5P, LRRC40, LRRC41, LRRC45,
LRRC49, LRRC4C, LRRC51, LRRC58, LRRC59, LRRC71, LRRC8D, LRRFIP1, LRRFIP2, LRRIQ1, LRRK1, LRRN3, LRSAM1, LRWD1, LSG1, LSM10, LSM11, LSM14B, LSM4, LSM5, LSP1, LSR, LTA4H, LTBP1, LTBP2,
LTBR, LTK, LTN1, LTO1, LUC7L2, LUCAT1, LURAP1L-AS1, LY6G5C, LY6S-AS1, LYAR, LYPD1, LYRM7, LYSMD1, LZIC, LZTFL1, M1AP, MAB21L3, MACC1, MACF1, MACIR, MACO1, MACROD1, MACROD2, MAD1L1, MAD2L1BP,
MAD2L2, MAEA, MAF, MAF1, MAFA, MAFB, MAFF, MAFTRR, MAG, MAGIX, MAGOHB, MAIP1, MALAT1, MALL, MALSU1, MALT1, MAML1, MAML3, MAMLD1, MAN2A1, MAN2A2, MAN2C1, MANBAL, MANSC1, MAP1LC3B,
MAP1S, MAP2, MAP2K1, MAP2K2, MAP3K1, MAP3K12, MAP3K13, MAP3K14, MAP3K3, MAP3K4, MAP3K7, MAP3K8, MAP4K3-DT, MAP7D1, MAP9, MAPK10, MAPK14, MAPK1IP1L, MAPK6, MAPK6-DT, MAPKAP1, MAPKAPK3, MAPKAPK5, MAPKAPK5-AS1, MAPKBP1,
MAPRE1, MAPRE3, MARCHF10, MARCHF10-AS1, MARCHF10-DT, MARCHF5, MARCHF7, MARK2, MARK4, MARS1, MARVELD2, MASP1, MAST4, MAT2B, MATCAP1, MATCAP2, MAU2, MAZ, MBD1, MBD6, MBIP, MBNL1, MBP, MBTD1, MBTPS2,
MC1R, MC3R, MCC, MCCC1, MCCC2, MCEE, MCF2, MCF2L, MCF2L2, MCL1, MCM10, MCM3, MCM4, MCM7, MCM8, MCMBP, MCRIP2, MCRS1, MCTS1, MDC1, MDH1, MDH2, MDM2, MDM4, MDN1,
MDP1, ME1, MECR, MED1, MED12L, MED13, MED13L, MED18, MED20, MED22, MED23, MED27, MED29, MED30, MED31, MED8, MEF2A, MEF2C, MEF2C-AS1, MEF2C-AS2, MEF2D, MEGF8, MEIG1, MEIOB, MEIS1,
MEIS2, MEMO1, MEMO1P4, MESD, MESP1, MET, METAP1, METAP1D, METAP2, Metazoa_SRP, METTL1, METTL13, METTL15, METTL17, METTL18, METTL25, METTL26, METTL2A, METTL3, METTL5, METTL6, METTL9, MFAP1, MFAP3, MFF,
MFF-DT, MFHAS1, MFN1, MFN2, MFSD11, MFSD12, MFSD6, MGAT1, MGAT5, MGAT5B, MGC16275, MGLL, MGME1, MGP, MGRN1, MGST1, MIA2-AS1, MIA3, MIATNB, MIB1, MICAL1, MICAL2, MICALL1, MICOS10, MICOS10-DT,
MICU2, MIDEAS, MIDN, MIEF1, MIGA2, MINCR, MINDY3, MIOS, MIR100HG, MIR1238, MIR1252, MIR1273C, MIR1284, MIR1302-3, MIR1302-4, MIR132, MIR1538, MIR155HG, MIR1915, MIR1915HG, MIR193B, MIR203A, MIR211, MIR2113HG, MIR22HG,
MIR3143, MIR3158-2, MIR3185, MIR3678, MIR3681HG, MIR375, MIR378D2HG, MIR3913-1, MIR3926-2, MIR3928, MIR3934, MIR4256, MIR4258, MIR4259, MIR4276, MIR4289, MIR4422HG, MIR4453HG, MIR4466, MIR4477A, MIR4479, MIR449C, MIR4512, MIR4513, MIR4515,
MIR4521, MIR4634, MIR4645, MIR4661, MIR4669, MIR4674, MIR4676, MIR4681, MIR4695, MIR4716, MIR4727, MIR4733, MIR4754, MIR4774, MIR4799, MIR4999, MIR5087, MIR5091, MIR5093, MIR5188, MIR548AJ1, MIR548AL, MIR548AW, MIR550A2, MIR550B2,
MIR5684, MIR5694, MIR5695, MIR570, MIR5707, MIR5708, MIR6070, MIR6081, MIR615, MIR634, MIR635, MIR638, MIR6745, MIR6775, MIR6811, MIR6815, MIR7-3, MIR7-3HG, MIR759, MIR7849, MIR9-1HG, MIR9-3HG, MIR99AHG, MIS12, MISO1,
MISP, MITD1, MITF, MIX23, MKKS, MKLN1-AS, MKNK2, MKRN1, MKRN2, MKRN2OS, MKRN3, MLEC, MLF1, MLF1-DT, MLH1, MLLT3, MLXIPL, MMACHC, MMP1, MMS19, MMS22L, MMUT, MNAT1, MND1, MNS1,
MNT, MOB3A, MON2, MORC3, MORC4, MORN4, MOSMO, MOSPD1, MPC2, MPDZ, MPHOSPH10, MPHOSPH9, MPI, MPLKIP, MPND, MPP1, MPRIP, MPV17L2, MPZL2, MREG, MRFAP1, MRFAP1L1, MRM3, MRPL1, MRPL11,
MRPL12, MRPL13, MRPL14, MRPL15, MRPL16, MRPL17, MRPL19, MRPL2, MRPL20, MRPL20-AS1, MRPL21, MRPL22, MRPL27, MRPL28, MRPL3, MRPL30, MRPL32, MRPL35, MRPL36, MRPL38, MRPL4, MRPL40, MRPL44, MRPL46, MRPL47,
MRPL48, MRPL49, MRPL51, MRPL53, MRPL55, MRPL9, MRPS10, MRPS11, MRPS12, MRPS14, MRPS15, MRPS16, MRPS17, MRPS18B, MRPS18C, MRPS22, MRPS23, MRPS24, MRPS27, MRPS28, MRPS30, MRPS30-DT, MRPS31, MRPS31P5, MRPS33,
MRPS34, MRRF, MRS2, MS4A5, MSC-AS1, MSH2, MSH6, MSL2, MSMO1, MSRB1, MSX1, MSX2, MT-ATP6, MT-ATP8, MT-CO2, MT-CO3, MT-CYB, MT-ND1, MT-ND3, MT-ND4, MT-ND4L, MT-ND6, MT-RNR1, MT-RNR2, MT-TA,
MT-TC, MT-TD, MT-TE, MT-TF, MT-TG, MT-TH, MT-TK, MT-TL1, MT-TL2, MT-TN, MT-TP, MT-TR, MT-TS1, MT-TS2, MT-TT, MT-TV, MT-TY, MTA1, MTARC1, MTARC2, MTATP6P1, MTATP8P1, MTBP, MTCH1, MTCO2P12,
MTCO3P12, MTCP1, MTERF2, MTERF3, MTERF4, MTF2, MTFP1, MTFR2, MTHFD1L, MTHFD2, MTHFD2L, MTHFD2P7, MTHFSD, MTIF2, MTIF3, MTLN, MTM1, MTMR10, MTMR11, MTMR12, MTMR14, MTMR4, MTND2P28, MTND6P18, MTOR,
MTR, MTRES1, MTRF1, MTRF1L, MTRFR, MTRR, MTSS1, MTTP, MTUS1, MTX1, MTX3, MUC1, MUC15, MUCL1, MUL1, MUS81, MUTYH, MVB12A, MVB12B, MVD, MX2, MXD4, MXI1, MYBL1, MYC,
MYCBP, MYCBPAP, MYG1, MYL11, MYL12-AS1, MYL12A, MYL12B, MYL6B, MYLIP, MYO10, MYO1F, MYO5A, MYOM1, MYORG, MYPN, MYT1, MYZAP, MZF1, MZT1, MZT2A, N4BP1, N4BP2L2, N4BP3, NAA15, NAA20,
NAA25, NAA30, NAA38, NAA50P2, NAA60, NAALADL2, NAB1, NAB2, NABP2, NACA, NACA2, NACA4P, NACC1, NADK, NAE1, NAGK, NAGPA, NAIF1, NALCN, NALT1, NANP, NANS, NAP1L1, NAPA, NAPEPLD,
NAPG, NARS2, NAT9, NAV2, NAV2-AS3, NAXD, NAXE, NBAS, NBEA, NBEAL1, NBN, NBPF1, NBPF11, NBPF12, NBPF15, NBPF19, NBPF25P, NBPF26, NBPF3, NBR1, NBR2, NCAM2, NCAPD2, NCAPG2, NCBP1,
NCBP2, NCBP2AS2, NCDN, NCEH1, NCF2, NCF4-AS1, NCKAP5, NCKAP5L, NCOA3, NCOA4, NCOA5, NCOA7, NCOR1, NCOR2, NCSTN, NDOR1, NDRG1, NDUFA13, NDUFA5, NDUFA6, NDUFA6-DT, NDUFAF1, NDUFAF2, NDUFAF4, NDUFAF5,
NDUFAF7, NDUFAF8, NDUFB1, NDUFB10, NDUFB11, NDUFB3, NDUFB5, NDUFB6, NDUFB7, NDUFB9, NDUFC1, NDUFC2, NDUFC2-KCTD14, NDUFS1, NDUFS2, NDUFS3, NDUFS4, NDUFS6, NDUFS7, NDUFS8, NDUFV1, NDUFV1-DT, NDUFV2, NDUFV2-AS1, NEAT1,
NEBL, NECAP1, NEDD1, NEDD4L, NEDD9, NEK11, NEK2, NEK2-DT, NEK4, NEK5, NEK6, NEK7, NEK9, NELFB, NELFE, NEMF, NEMP1, NEU1, NEURL1B, NEURL2, NEURL4, NEUROD4, NF1, NF2, NFAT5,
NFATC4, NFE2L1, NFE2L1-DT, NFE2L2, NFIA, NFIB, NFIB-AS1, NFIL3, NFKB2, NFKBIA, NFKBIB, NFKBID, NFKBIZ, NFS1, NFYA, NFYC, NGDN, NGLY1, NHEJ1, NHERF2, NHLRC2, NHLRC3, NHP2, NHS, NHSL1,
NIF3L1, NIFK-AS1, NIN, NINJ2, NINL, NIP7, NIPA2, NIPAL1, NIPAL2, NIPAL3, NIPBL, NIPSNAP1, NIPSNAP2, NIPSNAP3B, NISCH, NIT1, NKAIN4, NKAP, NKAPD1, NKAPP1, NKILA, NKIRAS1, NKX2-2, NKX2-5, NKX3-2,
NLGN1, NME1, NME1-NME2, NME7, NMNAT1, NMRAL1, NMT1, NNMT, NNT, NOBOX, NOC3L, NOC4L, NOL11, NOL4L, NOL6, NOL8, NOL9, NOLC1, NOP10, NORAD, NOSIP, NOTCH1, NOVA1-DT, NOX3, NOXA1,
NOXO1, NPAS1, NPAS2, NPAS3, NPC1, NPEPPS, NPHP1, NPHP4, NPIPB8, NPLOC4, NPNT, NPTN, NPW, NQO1, NQO1-DT, NR0B2, NR1D2, NR1H2, NR1H3, NR2C1, NR2C2AP, NR2E3, NR2F2, NR2F2-AS1, NR3C1,
NR4A1, NR4A2, NR4A3, NR6A1, NRAD1, NRAS, NRAV, NRBF2, NRCAM, NRDC, NREP, NRF1, NRGN, NRIP1, NRIP3-DT, NRL, NRP1, NRXN1, NSA2, NSD2, NSFL1C, NSG2, NSL1, NSMCE1, NSMCE1-DT,
NSMCE2, NSMCE4A, NSUN3, NSUN6, NT5C2, NT5C3A, NT5DC3, NTAN1, NTHL1, NTNG1, NTPCR, NTRAS, NUBP2, NUBPL, NUDCD1, NUDCD3, NUDT16, NUDT16-DT, NUDT16L1, NUDT19, NUDT2, NUDT22, NUDT5, NUDT6, NUDT9

Factor: EN1 (engrailed homeobox 1)
